# regulation of deadenylation-dependent decapping of nuclear-transcribed mRNA

Organism: Macaca mulatta
Source: Gene Ontology annotations
Aspect: biological process
Evidence codes: IEA electronic annotation

Any process that modulates the frequency, rate or extent of deadenylation-dependent decapping of nuclear-transcribed mRNA.

Genes annotated directly (1):
- CAPRIN1 (cell cycle associated protein 1): involved in, IEA

Further genes annotated to more specific terms (1):
EIF4ENIF1

Identifier: GO:0106288
Parent terms: is a regulation of mRNA catabolic process
Regulates: regulates deadenylation-dependent decapping of nuclear-transcribed mRNA
Child terms with annotated genes: negative regulation of deadenylation-dependent decapping of nuclear-transcribed mRNA (1)
